integrin binding (GO:0005178)
Danio rerio, FishEnrichr library GO Molecular Function 2018

Set type: genes annotated to a Gene Ontology molecular function

Genes (35):
ccn1l1, ccn1l2, ccn2a, ccn2b, ccn4a, ccn4b, ccn5, ccn6, col18a1b, cyr61, esm1, fgf1a, fn1a, gpnmb, itgb1a, itgb1b, itgb2, itgb3a, itgb3b, itgb4, itgb5, itgb6, itgb7, itgb8, itgbl1,
LOC566194, sc:d0202, si:ch211-106h11, si:ch211-215c18, si:ch211-66e2, si:ch211-74m13, si:ch73-208g10, si:dkeyp-69c1, thy1, zmp:0000000760
